microRNA set: HOXC8
Species: Homo sapiens
Database: miEAA, NPInter mature

microRNAs (142):
hsa-miR-103a-2-5p, hsa-miR-105-3p, hsa-miR-106a-3p, hsa-miR-107, hsa-miR-1257, hsa-miR-126-3p, hsa-miR-1284, hsa-miR-1286, hsa-miR-1287-5p, hsa-miR-1290, hsa-miR-1305, hsa-miR-130a-3p, hsa-miR-130b-3p, hsa-miR-1324, hsa-miR-137-3p, hsa-miR-148a-3p, hsa-miR-148b-3p, hsa-miR-152-3p, hsa-miR-153-3p, hsa-miR-1537-3p, hsa-miR-15a-3p, hsa-miR-15b-3p, hsa-miR-16-1-3p, hsa-miR-181a-3p, hsa-miR-181b-5p,
hsa-miR-181c-3p, hsa-miR-181d-5p, hsa-miR-182-3p, hsa-miR-1825, hsa-miR-188-3p, hsa-miR-190a-5p, hsa-miR-190b-5p, hsa-miR-195-3p, hsa-miR-196a-3p, hsa-miR-196b-3p, hsa-miR-19a-3p, hsa-miR-19b-1-5p, hsa-miR-203a-3p, hsa-miR-204-5p, hsa-miR-2054, hsa-miR-211-5p, hsa-miR-2117, hsa-miR-214-3p, hsa-miR-218-1-3p, hsa-miR-23a-3p, hsa-miR-23b-3p, hsa-miR-25-3p, hsa-miR-297, hsa-miR-301a-3p, hsa-miR-301b-3p,
hsa-miR-302b-3p, hsa-miR-302c-3p, hsa-miR-302d-3p, hsa-miR-3065-3p, hsa-miR-30a-3p, hsa-miR-30d-3p, hsa-miR-3123, hsa-miR-3138, hsa-miR-3143, hsa-miR-3145-3p, hsa-miR-3147, hsa-miR-3159, hsa-miR-3168, hsa-miR-3170, hsa-miR-3171, hsa-miR-32-3p, hsa-miR-330-3p, hsa-miR-331-3p, hsa-miR-335-3p, hsa-miR-337-3p, hsa-miR-34b-3p, hsa-miR-363-3p, hsa-miR-3666, hsa-miR-367-3p, hsa-miR-371a-3p,
hsa-miR-373-3p, hsa-miR-378a-3p, hsa-miR-378b, hsa-miR-378c, hsa-miR-422a, hsa-miR-424-3p, hsa-miR-425-3p, hsa-miR-4262, hsa-miR-4276, hsa-miR-4277, hsa-miR-4279, hsa-miR-4282, hsa-miR-4287, hsa-miR-4295, hsa-miR-4299, hsa-miR-4303, hsa-miR-431-3p, hsa-miR-448, hsa-miR-449c-3p, hsa-miR-454-3p, hsa-miR-491-3p, hsa-miR-495-3p, hsa-miR-497-3p, hsa-miR-498-5p, hsa-miR-503-5p,
hsa-miR-518a-3p, hsa-miR-518b, hsa-miR-518c-3p, hsa-miR-518d-3p, hsa-miR-518f-3p, hsa-miR-519a-3p, hsa-miR-519b-3p, hsa-miR-519c-3p, hsa-miR-520d-3p, hsa-miR-524-3p, hsa-miR-541-3p, hsa-miR-543, hsa-miR-548c-3p, hsa-miR-548p, hsa-miR-548u, hsa-miR-549a-3p, hsa-miR-567, hsa-miR-5688, hsa-miR-577, hsa-miR-580-3p, hsa-miR-584-5p, hsa-miR-589-3p, hsa-miR-590-3p, hsa-miR-616-3p, hsa-miR-623,
hsa-miR-625-3p, hsa-miR-629-3p, hsa-miR-641, hsa-miR-646, hsa-miR-656-3p, hsa-miR-657, hsa-miR-660-5p, hsa-miR-6838-5p, hsa-miR-7-1-3p, hsa-miR-7-2-3p, hsa-miR-759, hsa-miR-761, hsa-miR-92a-1-5p, hsa-miR-92b-3p, hsa-miR-942-5p, hsa-miR-944, hsa-miR-98-5p
